GO term: cAMP biosynthetic process
Species: Bos taurus
Database: Gene Ontology annotations
Description: The chemical reactions and pathways resulting in the formation of the nucleotide cAMP (cyclic AMP, adenosine 3',5'-cyclophosphate).
Identifier: GO:0006171
Synonyms: 3',5' cAMP biosynthesis; 3',5' cAMP biosynthetic process; 3',5'-cAMP biosynthesis; 3',5'-cAMP biosynthetic process; adenosine 3',5'-cyclophosphate biosynthesis; adenosine 3',5'-cyclophosphate biosynthetic process
Parent terms: is a purine ribonucleotide biosynthetic process; is a cyclic nucleotide biosynthetic process; is a cAMP metabolic process
Aspect: biological process
Evidence codes: IBA biological aspect of ancestor; IDA direct assay; IEA electronic annotation

Genes annotated directly (5):
- ADCY1 (adenylate cyclase 1): involved in, IDA PMID:2022671; IDA PMID:8119955; IEA; IBA
- ADCY10 (adenylate cyclase 10): involved in, IEA
- ADCY2 (adenylate cyclase 2): involved in, IEA
- ADCY3 (adenylate cyclase 3): involved in, IEA
- ADCY9 (adenylate cyclase 9): involved in, IBA; IEA

Genes annotated directly: involved in, IEA; IBA (5):
ADCY4 ADCY5 ADCY6 ADCY7 ADCY8
